Organism: Drosophila melanogaster
Source: Alliance of Genome Resources curated wild-type expression

Genes expressed here (3):
- EcR (Ecdysone receptor): (prepupal stage, protein expression) PMID:8324824; (prepupal stage, immunohistochemistry) PMID:8324824
- heca (headcase): (third instar larval stage, in situ reporter) PMID:8575315
- lama (lamina ancestor): (early third instar larval stage, RNA in situ) PMID:16077094

Further genes annotated to more specific terms (13):
blo, CG30427, CG43394, CG4678, CG7997, CG8303, drm, Est17, kraken, Pitslre, shg, sob, Tsp74F

Structure: foregut imaginal ring
Ring of imaginal tissue located in the embryonic/larval gut, at the junction of the foregut and midgut epithelia in the anterior part of the proventriculus. It is the precursor of the posterior region of the adult foregut.
Identifier: FBbt:00001836
Parent terms: is a imaginal ring; is a anterior ectoderm derivative; is a gut section; part of embryonic/larval foregut
Child terms with annotated genes: embryonic precursor of adult foregut (13)
